Compound: PD091231
Species: Homo sapiens
Database: Probes & Drugs

Targets (4):
- OPRD1 (opioid receptor delta 1): cellular pActivity 5.58
- OPRK1 (opioid receptor kappa 1): cellular pActivity 6.18
- OPRL1 (opioid related nociceptin receptor 1): cellular pActivity 8.77
- OPRM1 (opioid receptor mu 1): cellular pActivity 7.23
